Organism: Homo sapiens
Source: Harmonizome dataset Reactome Pathways 2024
Set type: pathway
Association: protein-pathway associations from curated pathways
Measurement: association by literature curation

Genes (60):
- H2AC20 (H2A clustered histone 20)
- PYGO2 (pygopus family PHD finger 2)
- LEO1 (LEO1 component of Paf1/RNA polymerase II complex)
- H2BC15 (H2B clustered histone 15)
- H2BC9 (H2B clustered histone 9)
- MYC (MYC proto-oncogene, bHLH transcription factor)
- H2BC26 (H2B clustered histone 26)
- SMARCA4 (SWI/SNF related BAF chromatin remodeling complex subunit ATPase 4)
- TLE3 (TLE family member 3, transcriptional corepressor)
- HDAC1 (histone deacetylase 1)
- H3-4 (H3.4 histone, cluster member)
- TCF7 (transcription factor 7)
- TLE4 (TLE family member 4, transcriptional corepressor)
- TCF7L1 (transcription factor 7 like 1)
- H2AC6 (H2A clustered histone 6)
- H3C8 (H3 clustered histone 8)
- H2AC7 (H2A clustered histone 7)
- EP300 (EP300 lysine acetyltransferase)
- H2BC12 (H2B clustered histone 12)
- H3-3A (H3.3 histone A)
- BCL9 (BCL9 transcription coactivator)
- TRRAP (transformation/transcription domain associated protein)
- H2BC3 (H2B clustered histone 3)
- H2BC21 (H2B clustered histone 21)
- CREBBP (CREB binding lysine acetyltransferase)
- TLE1 (TLE family member 1, transcriptional corepressor)
- CTNNB1 (catenin beta 1)
- RUVBL1 (RuvB like AAA ATPase 1)
- TERT (telomerase reverse transcriptase)
- RBBP5 (RB binding protein 5, histone lysine methyltransferase complex subunit)
- KMT2D (lysine methyltransferase 2D)
- H2BC1 (H2B clustered histone 1)
- BCL9L (BCL9 like)
- H2AC4 (H2A clustered histone 4)
- H2BC11 (H2B clustered histone 11)
- ASH2L (ASH2 like, histone lysine methyltransferase complex subunit)
- PYGO1 (pygopus family PHD finger 1)
- TLE2 (TLE family member 2, transcriptional corepressor)
- H2BC14 (H2B clustered histone 14)
- H2AZ2 (H2A.Z variant histone 2)
- H2AB1 (H2A.B variant histone 1)
- H2BC17 (H2B clustered histone 17)
- TCF7L2 (transcription factor 7 like 2)
- H2AC14 (H2A clustered histone 14)
- MEN1 (menin 1)
- CDC73 (cell division cycle 73)
- H3C15 (H3 clustered histone 15)
- H2BC4 (H2B clustered histone 4)
- KAT5 (lysine acetyltransferase 5)
- AXIN2 (axin 2)
- H2BC13 (H2B clustered histone 13)
- H2AJ (H2A.J histone)
- RUNX3 (RUNX family transcription factor 3)
- H2AX (H2A.X variant histone)
- TCF4 (transcription factor 4)
- LEF1 (lymphoid enhancer binding factor 1)
- H2BC12L (H2B clustered histone 12 like)
- H2AC18 (H2A clustered histone 18)
- H2BC5 (H2B clustered histone 5)
- H4C1 (H4 clustered histone 1)

Gene list: Formation of the beta-catenin:TCF transactivating complex
Link: https://reactome.org/PathwayBrowser/#/R-HSA-201722
